GO term: U12-type spliceosomal complex
Species: Xenopus laevis
Database: Gene Ontology annotations
Description: Any spliceosomal complex that forms during the splicing of a messenger RNA primary transcript to excise an intron; the series of U12-type spliceosomal complexes is involved in the splicing of the majority of introns that contain atypical AT-AC terminal dinucleotides, as well as other non-canonical introns. The entire splice site signal, not just the terminal dinucleotides, is involved in determining which spliceosome utilizes the site.
Identifier: GO:0005689
Synonyms: minor (U12-type) spliceosomal complex; minor spliceosomal complex
Parent terms: is a spliceosomal complex
Aspect: cellular component
Evidence codes: IEA electronic annotation

Genes annotated directly (2):
- snrpd2.L (small nuclear ribonucleoprotein D2 polypeptide L homeolog): part of, IEA
- zcrb1.L (zinc finger CCHC-type and RNA binding motif containing 1 L homeolog): part of, IEA
